Organism: Homo sapiens
Source: Human Reference Atlas ASCT+B tables
Organ: placenta
References: https://doi.org/10.4049/jimmunol.146.6.1783; https://doi.org/10.1182/blood.V86.9.3479.bloodjournal8693479

Gene markers (2):
CD28 CD8A

Cell type: cytotoxic T cell, placenta
Located in: endometrial stroma
